Organism: Homo sapiens
Source: GenCC gene-disease validity submissions

Genes (1):
- CTDP1 (CTD phosphatase 1): definitive (autosomal recessive, Ambry Genetics); strong (autosomal recessive, Labcorp Genetics (formerly Invitae)) PMID:14517542 PMID:20301787; supportive (autosomal recessive, Orphanet) PMID:20301787; definitive (autosomal recessive, G2P) PMID:14517542 PMID:24690360

Disease: congenital cataracts-facial dysmorphism-neuropathy syndrome
Identifier: MONDO:0011402
